medial nasal gland mesenchyme
Mus musculus, Alliance of Genome Resources curated wild-type expression

Identifier: EMAPA:38117
Parent terms: is a nasal gland mesenchyme; part of medial nasal gland
Aspect: anatomical structure

Genes expressed here (1):
- Fgf10 (fibroblast growth factor 10): (TS24, RNA in situ) PMID:27590203
